phosphatidylserine binding
Candida parapsilosis CDC317, Gene Ontology annotations

Binding to phosphatidylserine, a class of glycophospholipids in which a phosphatidyl group is esterified to the hydroxyl group of L-serine.

Identifier: GO:0001786
Parent terms: is a phospholipid binding; is a anion binding; is a modified amino acid binding
Aspect: molecular function
Evidence codes: IEA electronic annotation

Genes annotated directly (1):
- CPAR2_110020 (uncharacterized protein): enables, IEA
